Organism: Gallus gallus
Source: Gene Ontology annotations
Aspect: molecular function
Evidence codes: IBA biological aspect of ancestor; IEA electronic annotation

Genes annotated directly (2):
- ABCA7 (ATP binding cassette subfamily A member 7): enables, IEA
- ABCA1 (ATP binding cassette subfamily A member 1): enables, IEA

Genes annotated directly: enables, IEA; IBA (15):
ABCA4, ATP10A, ATP10B, ATP10D, ATP11A, ATP11B, ATP11C, ATP8A1, ATP8A2, ATP8B1, ATP8B2, ATP8B3, ATP8B4, ATP9A, ATP9B

Further genes annotated to more specific terms (8):
- ABCA2 (ATP binding cassette subfamily A member 2)
- ABCA3 (ATP binding cassette subfamily A member 3)
- ABCB1 (ATP binding cassette subfamily B member 1)
- ABCB1LA (ATP-binding cassette, sub-family B (MDR/TAP), member 1-like A)
- ABCG1 (ATP binding cassette subfamily G member 1)
- CDC50A (cell division cycle 50 P4-ATPase accessory subunit A)
- MFSD2A (major facilitator superfamily domain containing 2A)
- RFT1 (RFT1 homolog)

GO term: ATPase-coupled intramembrane lipid carrier activity
Catalysis of the movement of lipids from one membrane leaflet to the other, driven by ATP hydrolysis. This includes flippases and floppases.
Identifier: GO:0140326
Parent terms: is a intramembrane lipid carrier activity; is a ATP-dependent activity
Child terms with annotated genes: flippase activity (13); floppase activity (7)
